Organism: Mus musculus
Source: miEAA, miRTarBase mature

microRNAs (5):
mmu-miR-15a-5p, mmu-miR-26a-5p, mmu-miR-34b-5p, mmu-miR-7b-5p, mmu-miR-9-5p

microRNA set: Tmem184b
